mature Natural killer, bonemarrow pelvis
Homo sapiens, Human Reference Atlas ASCT+B tables

Located in: Bone marrow
Organ: bonemarrow pelvis

Gene markers (8):
- CLIC3 (CLIC family member 3)
- CST7 (cystatin F)
- FCGR3A (Fc gamma receptor IIIa)
- GZMA (granzyme A)
- GZMB (granzyme B)
- KLRB1 (killer cell lectin like receptor B1)
- PRF1 (perforin 1)
- TRDC (T cell receptor delta constant)

Protein markers (6):
- CD8+/-
- CD3+
- CD25+
- FOXP3+
- CD4+/-
- CTLA4+
